Organism: Homo sapiens
Source: miEAA, miRWalk GO mature

microRNAs (10):
- hsa-miR-222-3p
- hsa-miR-98-5p
- hsa-miR-30d-5p
- hsa-miR-455-3p
- hsa-miR-122-5p
- hsa-miR-7-5p
- hsa-miR-132-3p
- hsa-miR-9-5p
- hsa-miR-34a-5p
- hsa-miR-92a-3p

microRNA set: GO0014012 peripheral nervous system axon regeneration
